Organism: Homo sapiens
Source: miEAA, GO Annotations indirect mature

microRNAs (60):
hsa-miR-101-3p, hsa-miR-10a-5p, hsa-miR-10b-5p, hsa-miR-125b-5p, hsa-miR-1273h-5p, hsa-miR-1276, hsa-miR-1323, hsa-miR-134-3p, hsa-miR-141-5p, hsa-miR-192-5p, hsa-miR-199a-5p, hsa-miR-199b-5p, hsa-miR-215-5p, hsa-miR-2276-5p, hsa-miR-30b-3p, hsa-miR-30c-1-3p, hsa-miR-30c-2-3p, hsa-miR-335-5p, hsa-miR-3689a-3p, hsa-miR-3689b-3p, hsa-miR-3689c, hsa-miR-4300, hsa-miR-4302, hsa-miR-4315, hsa-miR-4469,
hsa-miR-4474-3p, hsa-miR-4645-5p, hsa-miR-4673, hsa-miR-4691-5p, hsa-miR-4793-5p, hsa-miR-500a-5p, hsa-miR-505-5p, hsa-miR-513c-5p, hsa-miR-514b-5p, hsa-miR-5196-3p, hsa-miR-548o-3p, hsa-miR-5591-5p, hsa-miR-6090, hsa-miR-617, hsa-miR-642a-5p, hsa-miR-644a, hsa-miR-6505-3p, hsa-miR-6726-5p, hsa-miR-6728-3p, hsa-miR-6749-3p, hsa-miR-6779-5p, hsa-miR-6780a-5p, hsa-miR-6788-5p, hsa-miR-6789-3p, hsa-miR-6792-3p,
hsa-miR-6827-5p, hsa-miR-6828-3p, hsa-miR-6847-3p, hsa-miR-6870-3p, hsa-miR-6892-3p, hsa-miR-7114-5p, hsa-miR-767-3p, hsa-miR-887-5p, hsa-miR-920, hsa-miR-99a-5p

microRNA set: glucuronyl-galactosyl-proteoglycan 4-alpha-N-acetylglucosaminyltransferase activity (GO:0001888)
